Organism: Homo sapiens
Source: Enrichr library PFOCR Pathways 2023
Set type: genes read from a pathway figure of a published paper
Resource: https://pfocr.wikipathways.org/

Genes (11):
- SMAD3 (SMAD family member 3)
- STAT1 (signal transducer and activator of transcription 1)
- PTEN (phosphatase and tensin homolog)
- FOS (Fos proto-oncogene, AP-1 transcription factor subunit)
- PDPN (podoplanin)
- SMAD4 (SMAD family member 4)
- IL22B
- STAT3 (signal transducer and activator of transcription 3)
- SMAD2 (SMAD family member 2)
- IL22 (interleukin 22)
- JUN (Jun proto-oncogene, AP-1 transcription factor subunit)

Set: PMC3439854 F2
Study: PMC3439854
